Organism: Homo sapiens
Source: Harmonizome dataset Guide to Pharmacology Chemical Ligands of Receptors
Set type: ligand (chemical)
Association: receptor-ligand (chemical) associations by expert curation
Measurement: association by literature curation

Genes (1):
HTR1A

Set: pizotifen
A benzocycloheptathiophene that is 9,10-dihydro-4H-benzo[4,5]cyclohepta[1,2-b]thiophene 4-ylidene)-1-methylpiperidine which is joined from the 4 position to the 4 position of an N-methylpiperidine moiety by a double bond. It is a sedating antihistamine, with strong serotonin antagonist and weak antimuscarinic activity. It is generally used as the malate salt for the treatment of migraine and the prevention of headache attacks during cluster periods. (Chemical Entities of Biological Interest Ontology, CHEBI_50212)
Link: http://www.guidetopharmacology.org/GRAC/LigandDisplayForward?ligandId=93
